Organism: Homo sapiens
Source: Orphanet rare diseases and associated genes

Associated genes (1):
- IDUA (alpha-L-iduronidase): disease-causing germline mutation(s), PMID:8680403

Disease: Hurler syndrome
Hurler syndrome is the most severe form of mucopolysaccharidosis type 1 (MPS1), a rare lysosomal storage disease, characterized by skeletal abnormalities, cognitive impairment, heart disease, respiratory problems, enlarged liver and spleen, characteristic facies and reduced life expectancy.
Identifier: ORPHA:93473
Parent terms: is a Lysosomal disease with hypertrophic cardiomyopathy; is a Lysosomal disease with restrictive cardiomyopathy; is a Mucopolysaccharidosis type 1; is a Multiple congenital anomalies/dysmorphic syndrome-intellectual disability; is a Genetic multiple congenital anomalies/dysmorphic syndrome-intellectual disability
